Organism: Rattus norvegicus
Source: Gene Ontology annotations
Aspect: molecular function
Evidence codes: IBA biological aspect of ancestor; IDA direct assay; ISO sequence orthology; TAS traceable author statement

Genes annotated directly (1):
- Bglap (bone gamma-carboxyglutamate protein): enables, IDA PMID:19854502; TAS PMID:3265336; IBA; ISO

GO term: structural constituent of bone
The action of a molecule that contributes to the structural integrity of bone.
Identifier: GO:0008147
Parent terms: is a structural molecule activity
